Organism: Homo sapiens
Source: Human Phenotype Ontology gene annotations

Genes with this phenotype in their diseases (1):
- STAT3 (signal transducer and activator of transcription 3): hyper-IgE recurrent infection syndrome 1, autosomal dominant (OMIM:147060, 9/70)

Phenotype: Esophageal food impaction
A piece of food that has gotten stuck in the esophagus and prevents further swallowing.
Identifier: HP:0031984
Parent terms: is a Abnormal esophagus morphology
